nucleolus organization
Bos taurus, Gene Ontology annotations

A process that is carried out at the cellular level which results in the assembly, arrangement of constituent parts, or disassembly of the nucleolus.

Identifier: GO:0007000
Synonyms: nucleolus organisation
Parent terms: is a nucleus organization
Child terms with annotated genes: nucleolar chromatin organization (6)
Aspect: biological process
Evidence codes: IEA electronic annotation

Genes annotated directly (1):
- USP36 (ubiquitin specific peptidase 36): involved in, IEA

Further genes annotated to more specific terms (6):
BEND3, RRP8, SIRT1, SIRT2, SMARCA5, SUV39H1
